Organism: Danio rerio
Source: ZFIN single-gene phenotypes, by affected structure or process
Aspect: zebrafish anatomy

Genes whose perturbation gives this phenotype (49):
- acp1 (acid phosphatase 1): (increased length) WT + MO2-acp1 ZDB-PUB-161207-4; (decreased size) WT + MO1-acp1 ZDB-PUB-161207-4; (morphology) WT + MO1-acp1 ZDB-PUB-161207-4; 3 more
- aifm3 (AIF family member 3): (morphology) zf34Tg + MO1-aifm3 ZDB-PUB-170126-3
- akr1a1b (aldo-keto reductase family 1, member A1b (aldehyde reductase)): (lysosome increased amount) akr1a1b<uh9/uh9>; y1Tg ZDB-PUB-201201-4
- aldh1a2 (aldehyde dehydrogenase 1 family, member A2): (decreased length) TU + MO3-aldh1a2 ZDB-PUB-071029-9
- bbs1 (Bardet-Biedl syndrome 1): (morphology) WT + MO1-bbs1 ZDB-PUB-140513-124
- bbs10 (Bardet-Biedl syndrome 10): (morphology) WT + MO1-bbs10 ZDB-PUB-140513-124
- bbs2 (Bardet-Biedl syndrome 2): (morphology) WT + MO3-bbs2 ZDB-PUB-140513-124
- bbs7 (Bardet-Biedl syndrome 7): (morphology) WT + MO1-bbs7 ZDB-PUB-140513-124
- bbs9 (Bardet-Biedl syndrome 9): (morphology) WT + MO3-bbs9 ZDB-PUB-140513-124
- bnc2 (basonuclin zinc finger protein 2): (cystic) li1Tg + MO1-bnc2 ZDB-PUB-190507-29
- cdx4 (caudal type homeobox 4): (increased length) cdx4<tv205c/tv205c> (TU) ZDB-PUB-071029-9
- cobl (cordon-bleu WH2 repeat protein): (increased diameter) EKW + MO1-cobl ZDB-PUB-101209-18
- crkl (CRK like proto-oncogene, adaptor protein): (morphology) zf34Tg + CRISPR1-crkl ZDB-PUB-170126-3; (morphology) zf34Tg + MO1-crkl ZDB-PUB-170126-3
- ctns (cystinosin, lysosomal cystine transporter): (renal absorption decreased process quality) ctns<sa14661/sa14661> ZDB-PUB-240328-31; (increased amount) ctns<sa14661/sa14661> ZDB-PUB-170216-2
- cyp26a1 (cytochrome P450 family 26 subfamily A member 1): (increased distribution) TU + MO1-cyp26a1 ZDB-PUB-160715-7
- e2f4 (E2F transcription factor 4): (multi-ciliated epithelial cell absent) e2f4<ouc2022/ouc2022> ZDB-PUB-200403-138
- fxn (frataxin): (endocytosis decreased process quality) WT + MO1-fxn ZDB-PUB-250109-59
- gldc (glycine decarboxylase): (decreased distribution) WT + MO1-gldc + MO2-gldc ZDB-PUB-221224-9
- greb1l (GREB1 like retinoic acid receptor coactivator): (dilated) greb1l<sa1260/sa1260> ZDB-PUB-170726-13; (decreased size) greb1l<rdu1000/rdu1000> ZDB-PUB-171104-1; (decreased distribution) EKW + MO2-greb1l ZDB-PUB-171104-1; 4 more
- ift74 (intraflagellar transport 74): (increased diameter) WT + MO2-ift74 ZDB-PUB-160804-5; (increased diameter) WT + CRISPR1-ift74 ZDB-PUB-160804-5; (dilated) WT + MO1-ift74 ZDB-PUB-160804-5; 3 more
- invs (inversin): (increased diameter) nk20aEt; nkuasgfp1aTg + MO2-invs ZDB-PUB-120628-4
- kdm4c (lysine demethylase 4C): (distended) li1Tg + MO2-kdm4c ZDB-PUB-220827-21
- kirrel2 (kirre like nephrin family adhesion molecule 2): (dilated) WT + MO4-kirrel3l ZDB-PUB-111122-36
- mir34b (microRNA 34b): (closed) WT + MO1-mir34b ZDB-PUB-130703-10
- nek8 (NIMA-related kinase 8): (increased diameter) nk20aEt; nkuasgfp1aTg + MO3-nek8 ZDB-PUB-120628-4
- nphp1 (nephronophthisis 1): (morphology) WT + MO2-nphp1 ZDB-PUB-140513-124
- ocrl (OCRL inositol polyphosphate-5-phosphatase): (endocytosis decreased process quality) AB + MO1-ocrl ZDB-PUB-211025-15; (endocytosis decreased process quality) ocrl<umc5Tg/umc5Tg> (AB) ZDB-PUB-211025-15; (decreased length) ocrl<umc5Tg/umc5Tg> ZDB-PUB-191106-4; 2 more
- osr1 (odd-skipped related transcription factor 1): (morphology) AB/TU + MO2-osr1 ZDB-PUB-080915-23
- pacsin2 (protein kinase C and casein kinase substrate in neurons 2): (early endosome decreased distribution) AB + MO1-pacsin2 ZDB-PUB-220527-7; (early endosome absent) AB + MO1-pacsin2 ZDB-PUB-220527-7
- pheta1 (PH domain containing endocytic trafficking adaptor 1): (lysosome increased area) pheta1<umc401/umc401> (AB) ZDB-PUB-211025-15; (endosome increased size) pheta1<umc401/umc401> (AB) ZDB-PUB-211025-15; (endocytosis decreased process quality) pheta1<umc401/umc401> (AB) ZDB-PUB-211025-15; 4 more
- pls3 (plastin 3 (T isoform)): (spatial pattern) WT + MO2-pls3 ZDB-PUB-210515-12
- ppargc1a (peroxisome proliferator-activated receptor gamma, coactivator 1 alpha): (malformed) ppargc1a<sa13186/sa13186> (TU) ZDB-PUB-201120-93
- prkci (protein kinase C, iota): (malformed) TU + MO1-prkci ZDB-PUB-141203-60
- prl (prolactin): (vH ionocyte decreased amount) prl<ihb182/ihb182> ZDB-PUB-160105-3; (vH ionocyte decreased amount) prl<ihb183/ihb183> ZDB-PUB-160105-3
- psmd12 (proteasome 26S subunit, non-ATPase 12): (shape) WT + CRISPR1-psmd12 ZDB-PUB-170131-7; (decreased size) WT + CRISPR1-psmd12 ZDB-PUB-170131-7
- ptgs1 (prostaglandin-endoperoxide synthase 1): (multi-ciliated epithelial cell decreased amount) TU + MO1-ptgs1 ZDB-PUB-190406-9
- ptgs2a (prostaglandin-endoperoxide synthase 2a): (multi-ciliated epithelial cell decreased amount) TU + MO1-ptgs2a ZDB-PUB-190406-9
- ret (ret proto-oncogene receptor tyrosine kinase): (morphology) zf34Tg + CRISPR1-ret ZDB-PUB-170126-3; (morphology) zf34Tg + MO3-ret ZDB-PUB-170126-3
- sim1a (SIM bHLH transcription factor 1a): (mislocalised) TU + MO1-sim1a ZDB-PUB-141230-12; (increased distribution) TU + MO1-sim1a ZDB-PUB-141230-12; (straight) TU + MO1-sim1a ZDB-PUB-141230-12; 8 more
- six2b (SIX homeobox 2b): (decreased distribution) AB + MO1-six2b ZDB-PUB-231112-12; (spatial pattern) AB + CRISPR1-six2b ZDB-PUB-231112-12; (spatial pattern) six2b<bhs1/bhs1> (AB) ZDB-PUB-231112-12; 3 more
- slc7a9 (solute carrier family 7 member 9): (morphology) zf3664Tg + MO1-slc7a9 ZDB-PUB-210803-12
- snap29 (synaptosome associated protein 29): (morphology) zf34Tg + CRISPR1-snap29 ZDB-PUB-170126-3; (morphology) zf34Tg + MO2-snap29 ZDB-PUB-170126-3
- sos2 (son of sevenless homolog 2 (Drosophila)): (increased length) WT + MO1-sos2 ZDB-PUB-161207-4; (increased length) WT + MO2-sos2 ZDB-PUB-161207-4; (morphology) WT + MO1-sos2 ZDB-PUB-161207-4; 3 more
- tbx2a (T-box transcription factor 2a): (increased distribution) TU + MO4-tbx2a ZDB-PUB-161115-5; (increased length) TU + MO4-tbx2a ZDB-PUB-161115-5
- tbx2b (T-box transcription factor 2b): (increased distribution) tbx2b<c144/c144> ZDB-PUB-161115-5; (increased distribution) TU + MO4-tbx2b ZDB-PUB-161115-5; (increased length) tbx2b<c144/c144> ZDB-PUB-161115-5; 1 more
- tp53 (tumor protein p53): (distended) TU + MO1-tp53 ZDB-PUB-141230-12
- vhl (von Hippel-Lindau tumor suppressor): (cell population proliferation increased occurrence) vhl<hu2117/hu2117>; zf34Tg ZDB-PUB-160805-1; (endocytosis increased occurrence) vhl<hu2081/+>; vhl<hu2117/+>; s843Tg ZDB-PUB-180119-1; (cytoplasmic vesicle increased amount) vhl<hu2117/hu2117> ZDB-PUB-160805-1; 22 more
- wwtr1 (WW domain containing transcription regulator 1): (straight) WT + MO1-wwtr1 + MO4-tp53 ZDB-PUB-150808-10; (mislocalised posteriorly) WT + MO1-wwtr1 + MO4-tp53 ZDB-PUB-150808-10; (increased length) sqet11Et + MO1-wwtr1 + MO4-tp53 ZDB-PUB-150808-10; 1 more
- yap1 (Yes1 associated transcriptional regulator): (morphology) WT + MO2-yap1 ZDB-PUB-150711-6

Phenotype: pronephric proximal convoluted tubule
Most anterior portion of the pronephric duct (or tubule as described by Wingert et al, 2007).
Identifier: ZFA:0001620
Synonyms: PCT
Parent terms: is a anatomical entity; is a duct; part of pronephric duct
